# endocardial cushion fusion (GO:0003274)

Organism: Homo sapiens
Source: miEAA, GO Annotations indirect mature

microRNAs (161):
hsa-miR-4732-5p hsa-miR-378b hsa-miR-4295 hsa-miR-526b-3p hsa-miR-630 hsa-miR-186-5p hsa-miR-606 hsa-miR-200a-3p hsa-miR-7975 hsa-miR-147a hsa-miR-141-3p hsa-miR-29b-3p hsa-miR-1200 hsa-miR-17-5p hsa-miR-20a-5p hsa-miR-378d hsa-miR-3978 hsa-miR-1185-1-3p hsa-miR-8058 hsa-miR-519e-5p hsa-miR-130a-3p hsa-miR-106a-5p hsa-miR-4446-5p hsa-miR-582-5p hsa-miR-519d-3p
hsa-miR-4649-3p hsa-miR-548u hsa-miR-19a-3p hsa-miR-6818-5p hsa-miR-148a-3p hsa-miR-449b-5p hsa-miR-488-3p hsa-miR-18a-5p hsa-miR-92a-3p hsa-miR-495-3p hsa-miR-302d-3p hsa-miR-23b-5p hsa-miR-631 hsa-miR-6511a-5p hsa-miR-4650-5p hsa-miR-6867-5p hsa-miR-34a-5p hsa-miR-145-5p hsa-miR-204-5p hsa-miR-544b hsa-miR-619-3p hsa-miR-7151-3p hsa-miR-3661 hsa-miR-7162-3p hsa-miR-655-3p
hsa-miR-3609 hsa-miR-34c-5p hsa-miR-6832-3p hsa-miR-196a-5p hsa-miR-4324 hsa-miR-378f hsa-miR-34b-5p hsa-miR-5688 hsa-miR-6080 hsa-miR-519c-3p hsa-miR-202-5p hsa-miR-3690 hsa-miR-335-5p hsa-miR-9-5p hsa-miR-370-3p hsa-miR-3133 hsa-miR-130b-3p hsa-miR-515-5p hsa-miR-422a hsa-let-7f-2-3p hsa-miR-6758-3p hsa-miR-6826-3p hsa-miR-106b-5p hsa-miR-199a-5p hsa-miR-590-5p
hsa-miR-142-5p hsa-miR-378a-3p hsa-miR-378h hsa-miR-4671-3p hsa-miR-301a-3p hsa-miR-4796-3p hsa-miR-7849-3p hsa-miR-148b-3p hsa-miR-196b-5p hsa-miR-6770-5p hsa-miR-7161-5p hsa-miR-181c-5p hsa-miR-4438 hsa-miR-4310 hsa-miR-338-3p hsa-miR-510-3p hsa-miR-5197-3p hsa-miR-137-3p hsa-miR-6777-3p hsa-miR-365a-3p hsa-miR-3200-5p hsa-miR-5571-3p hsa-miR-3679-3p hsa-miR-940 hsa-miR-7159-5p
hsa-miR-4316 hsa-miR-26a-5p hsa-miR-1910-3p hsa-miR-519a-3p hsa-miR-197-3p hsa-miR-378i hsa-miR-211-5p hsa-miR-3065-5p hsa-miR-548ah-5p hsa-miR-570-3p hsa-miR-551b-5p hsa-let-7b-5p hsa-miR-1253 hsa-miR-373-3p hsa-miR-610 hsa-miR-301b-3p hsa-miR-19b-3p hsa-miR-20b-5p hsa-miR-1185-2-3p hsa-miR-216a-5p hsa-miR-6758-5p hsa-miR-7977 hsa-miR-409-3p hsa-miR-384 hsa-miR-519b-3p
hsa-miR-520a-3p hsa-miR-378e hsa-miR-2682-5p hsa-miR-6806-5p hsa-miR-93-5p hsa-miR-6893-5p hsa-miR-4638-3p hsa-miR-1276 hsa-miR-193a-3p hsa-miR-7157-5p hsa-miR-3666 hsa-miR-375-3p hsa-miR-21-5p hsa-miR-454-3p hsa-miR-6808-5p hsa-miR-449a hsa-miR-1207-3p hsa-miR-505-3p hsa-miR-23a-5p hsa-miR-101-3p hsa-miR-574-5p hsa-miR-372-3p hsa-miR-548c-3p hsa-miR-449c-5p hsa-miR-5590-3p
hsa-miR-595 hsa-miR-95-5p hsa-miR-33a-3p hsa-miR-1827 hsa-miR-1972 hsa-miR-6856-5p hsa-miR-6832-5p hsa-miR-302b-3p hsa-miR-378c hsa-miR-5009-5p hsa-miR-153-5p
